microRNA set: negative regulation of mammary gland epithelial cell proliferation (GO:0033600)
Species: Homo sapiens
Database: miEAA, GO Annotations indirect mature

microRNAs (59):
hsa-miR-146a-5p hsa-miR-192-5p hsa-miR-219a-5p hsa-miR-92a-3p hsa-miR-508-3p hsa-miR-1-3p hsa-miR-423-3p hsa-miR-24-3p hsa-miR-1287-5p hsa-miR-548at-3p hsa-miR-3606-5p hsa-miR-548aa hsa-miR-921 hsa-miR-561-3p hsa-miR-5590-3p hsa-miR-128-3p hsa-miR-299-5p hsa-miR-377-3p hsa-miR-520d-5p hsa-miR-1245a hsa-miR-142-5p hsa-miR-29b-3p hsa-miR-25-3p hsa-miR-122-5p hsa-miR-524-5p
hsa-miR-29a-3p hsa-miR-636 hsa-miR-330-3p hsa-miR-548as-3p hsa-miR-217-5p hsa-miR-27a-3p hsa-miR-8062 hsa-miR-548ay-3p hsa-miR-876-3p hsa-miR-526b-5p hsa-miR-3140-3p hsa-miR-218-5p hsa-miR-4691-3p hsa-miR-548ap-3p hsa-miR-218-2-3p hsa-miR-132-3p hsa-miR-10b-5p hsa-miR-548t-3p hsa-miR-4445-5p hsa-miR-578 hsa-miR-6835-3p hsa-miR-1185-2-3p hsa-miR-122b-5p hsa-miR-4307 hsa-miR-4782-3p
hsa-miR-3135b hsa-miR-8079 hsa-miR-17-5p hsa-miR-215-5p hsa-miR-548at-5p hsa-miR-3157-5p hsa-miR-4327 hsa-miR-6885-3p hsa-miR-6766-3p
